# beta1-adrenergic receptor activity

Organism: Sus scrofa
Source: Gene Ontology annotations
Aspect: molecular function
Evidence codes: IBA biological aspect of ancestor; IEA electronic annotation; ISS sequence or structural similarity

Combining with epinephrine or norepinephrine to initiate a change in cell activity via activation of a G protein, with pharmacological characteristics of beta1-adrenergic receptors.

Genes annotated directly (1):
- ADRB1 (adrenoceptor beta 1): enables, IEA; IBA; ISS

Identifier: GO:0004940
Synonyms: beta1 adrenoceptor
Parent terms: is a beta-adrenergic receptor activity
